EXOSC3 (Homo sapiens): relations recorded in MSigDB transcription factor motif sets

EXOSC3 has its expression controlled by ELK1; GABPA; GABPB2; MYOD1; TCF3.